Organism: Danio rerio
Source: Gene Ontology annotations
Aspect: biological process
Evidence codes: IEA electronic annotation

Genes annotated directly: involved in, IEA (12):
abhd10a abhd10b abhd13 abhd17aa abhd17ab abhd17c cln5 desi1b desi2 lyplal1 ppt2a.1 ppt2a.3

GO term: macromolecule depalmitoylation
The removal of palymitoyl groups from a macromolecule.
Identifier: GO:0098734
Parent terms: is a macromolecule deacylation
